# detection of molecule of bacterial origin

Organism: Drosophila melanogaster
Source: Gene Ontology annotations
Aspect: biological process
Evidence codes: IDA direct assay

The series of events in which a stimulus from a molecule of bacterial origin is received and converted into a molecular signal.

Genes annotated directly (1):
- Dscam1 (Down syndrome cell adhesion molecule 1): involved in, IDA PMID:16109846

Further genes annotated to more specific terms (1):
- PGRP-SD (Peptidoglycan recognition protein SD)

Identifier: GO:0032490
Synonyms: detection of bacteria associated molecule; detection of bacterial associated molecule; detection of bacterium associated molecule
Parent terms: is a response to molecule of bacterial origin; is a detection of chemical stimulus; is a detection of external biotic stimulus
Child terms with annotated genes: detection of peptidoglycan (1)
